GO term: positive regulation of cardiac neural crest cell migration involved in outflow tract morphogenesis
Species: Macaca mulatta
Database: Gene Ontology annotations
Description: Any process that activates or increases the frequency, rate or extent of cardiac neural crest cell migration involved in outflow tract morphogenesis.
Identifier: GO:1905312
Synonyms: up regulation of cardiac neural crest cell migration involved in outflow tract morphogenesis; up-regulation of cardiac neural crest cell migration involved in outflow tract morphogenesis; upregulation of cardiac neural crest cell migration involved in outflow tract morphogenesis
Parent terms: is a positive regulation of cell migration; is a regulation of cardiac neural crest cell migration involved in outflow tract morphogenesis
Regulates: positively regulates cardiac neural crest cell migration involved in outflow tract morphogenesis
Aspect: biological process
Evidence codes: IEA electronic annotation

Genes annotated directly (3):
- BMP4 (bone morphogenetic protein 4): involved in, IEA
- BMP7 (bone morphogenetic protein 7): involved in, IEA
- SEMA3C (semaphorin 3C): involved in, IEA
